GO term: carnitine metabolic process, CoA-linked
Species: Sus scrofa
Database: Gene Ontology annotations
Description: The chemical reactions and pathways involving carnitine, where metabolism is linked to CoA.
Identifier: GO:0019254
Synonyms: carnitine metabolism, CoA-linked
Parent terms: is a carnitine metabolic process
Aspect: biological process
Evidence codes: IBA biological aspect of ancestor; IEA electronic annotation

Genes annotated directly (3):
- ACADL (acyl-CoA dehydrogenase long chain): involved in, IBA
- ACADM (acyl-CoA dehydrogenase medium chain): involved in, IEA
- CRAT (carnitine O-acetyltransferase): involved in, IBA
